GO0043499 eukaryotic cell surface binding
Homo sapiens, miEAA, miRWalk GO mature

microRNAs (59):
hsa-let-7a-5p hsa-let-7b-5p hsa-let-7d-5p hsa-let-7f-5p hsa-miR-1-3p hsa-miR-100-5p hsa-miR-101-3p hsa-miR-1229-3p hsa-miR-124-3p hsa-miR-125b-5p hsa-miR-1301-3p hsa-miR-132-3p hsa-miR-144-3p hsa-miR-146b-3p hsa-miR-148b-3p hsa-miR-149-5p hsa-miR-151a-5p hsa-miR-155-5p hsa-miR-16-5p hsa-miR-17-5p hsa-miR-18a-3p hsa-miR-18a-5p hsa-miR-192-5p hsa-miR-193b-3p hsa-miR-194-5p
hsa-miR-19a-3p hsa-miR-20a-5p hsa-miR-21-5p hsa-miR-215-5p hsa-miR-23a-3p hsa-miR-23b-3p hsa-miR-24-3p hsa-miR-26a-5p hsa-miR-26b-5p hsa-miR-29a-3p hsa-miR-29b-3p hsa-miR-29c-3p hsa-miR-30a-3p hsa-miR-30a-5p hsa-miR-320a-3p hsa-miR-320b hsa-miR-324-3p hsa-miR-324-5p hsa-miR-330-5p hsa-miR-331-3p hsa-miR-335-5p hsa-miR-339-3p hsa-miR-409-3p hsa-miR-423-5p hsa-miR-454-3p
hsa-miR-615-3p hsa-miR-629-3p hsa-miR-633 hsa-miR-652-3p hsa-miR-744-5p hsa-miR-877-3p hsa-miR-92a-3p hsa-miR-93-5p hsa-miR-98-5p
